Organism: Caenorhabditis elegans
Source: WormBase phenotype annotations

Genes whose perturbation gives this phenotype (3):
- vha-5 (V-type proton ATPase 116 kDa subunit a 2): (RNAi) WBPaper00028924
- hut-1 (UAA transporter): (allele) WBPaper00032977
- pros-1 (Homeobox protein prospero homolog 1): (allele) WBPaper00028924

Phenotype: L2 lethal
L2 lethal: Animals die at the L2 stage of the life cycle.
Identifier: WBPhenotype:0000118
Parent terms: is a early larval lethal; is a mid larval lethal
